Organism: Homo sapiens
Source: miEAA, GO Annotations indirect mature

microRNAs (90):
hsa-miR-127-5p hsa-miR-185-5p hsa-miR-6792-3p hsa-miR-6791-5p hsa-miR-548y hsa-miR-548a-5p hsa-miR-1234-3p hsa-miR-4467 hsa-miR-548ak hsa-miR-7107-5p hsa-miR-6820-5p hsa-miR-548au-5p hsa-miR-615-3p hsa-miR-888-3p hsa-miR-548o-5p hsa-miR-3681-3p hsa-miR-8485 hsa-miR-4704-3p hsa-miR-3914 hsa-miR-548h-5p hsa-miR-6777-3p hsa-miR-6749-3p hsa-miR-6132 hsa-miR-548am-5p hsa-miR-6824-5p
hsa-miR-4278 hsa-miR-451a hsa-miR-5192 hsa-miR-4292 hsa-miR-8084 hsa-miR-548b-5p hsa-miR-548w hsa-miR-548ay-5p hsa-miR-5591-5p hsa-miR-559 hsa-miR-484 hsa-miR-6722-3p hsa-miR-412-3p hsa-miR-6754-5p hsa-miR-6085 hsa-miR-504-5p hsa-miR-6827-5p hsa-miR-1909-3p hsa-miR-3192-5p hsa-miR-6090 hsa-miR-6789-5p hsa-miR-4763-3p hsa-miR-6730-3p hsa-miR-548ap-5p hsa-miR-128-3p
hsa-miR-4688 hsa-miR-486-3p hsa-miR-2277-3p hsa-miR-4787-5p hsa-miR-6721-5p hsa-miR-377-3p hsa-miR-6726-5p hsa-miR-548d-5p hsa-miR-4644 hsa-miR-4691-5p hsa-miR-4306 hsa-miR-920 hsa-miR-548aq-5p hsa-miR-548c-5p hsa-miR-1207-5p hsa-miR-3667-3p hsa-miR-6770-3p hsa-miR-8065 hsa-miR-4462 hsa-miR-548bb-5p hsa-miR-6743-5p hsa-miR-548as-5p hsa-miR-200b-3p hsa-miR-548ae-5p hsa-miR-4441
hsa-miR-548ar-5p hsa-miR-429 hsa-miR-6836-5p hsa-miR-548i hsa-miR-216a-3p hsa-miR-6813-5p hsa-miR-20a-5p hsa-miR-548j-5p hsa-miR-4270 hsa-miR-200c-3p hsa-miR-548ab hsa-miR-324-5p hsa-miR-4300 hsa-miR-548ad-5p hsa-miR-3620-3p

microRNA set: metanephric distal tubule morphogenesis (GO:0072287)
